Compounds and their targets, DGIdb
Organism: Homo sapiens

LY377604: ADRB1 (inhibitor; ChEMBL); ADRB3 (agonist; ChEMBL); ADRB2 (inhibitor; ChEMBL)
BETAXOLOL HYDROCHLORIDE: ADRB1 (inhibitor; ChEMBL); EHMT2 (DTC)
METOPROLOL TARTRATE: ADRB1 (inhibitor; ChEMBL); NPY1R (DTC)
PRACTOLOL: ADRB1 (inhibitor; ChEMBL, DTC, GuideToPharmacology, TEND, TTD, TdgClinicalTrial)
LEVOBUNOLOL: ADRB1 (inhibitor; ChEMBL, DTC, GuideToPharmacology, TEND, TTD, TdgClinicalTrial); ADRB3 (inhibitor; GuideToPharmacology); ADRB2 (inhibitor; ChEMBL, DTC, GuideToPharmacology, TEND, TdgClinicalTrial)
BUPRANOLOL: ADRB1 (inhibitor; DTC, GuideToPharmacology); ADRB3 (inhibitor; GuideToPharmacology); ADRB2 (inhibitor; DTC, GuideToPharmacology)
ACEBUTOLOL: ADRB1 (inhibitor; DTC, GuideToPharmacology, PharmGKB, TEND, TTD, TdgClinicalTrial); TG (NCI)
BISOPROLOL: ADRB1 (inhibitor; DTC, GuideToPharmacology, TEND, TTD, TdgClinicalTrial); ACY3 (PharmGKB); KCNH2 (PharmGKB)
BETAXOLOL: ADRB1 (inhibitor; DTC, GuideToPharmacology, TEND, TTD, TdgClinicalTrial); ADRB2 (inhibitor; GuideToPharmacology)
NDD-713: ADRB1 (inhibitor; GuideToPharmacology)
H87/07: ADRB1 (inhibitor; GuideToPharmacology)
ICI-89406: ADRB1 (inhibitor; GuideToPharmacology)
NDD-825: ADRB1 (inhibitor; GuideToPharmacology)
NIHP: ADRB1 (inhibitor; GuideToPharmacology); ADRB2 (inhibitor; GuideToPharmacology)
[125I]ICYP: ADRB1 (inhibitor; GuideToPharmacology); ADRB2 (inhibitor; GuideToPharmacology); ADRB3 (agonist; GuideToPharmacology)
CARAZOLOL: ADRB1 (inhibitor; GuideToPharmacology); ADRB2 (inhibitor; GuideToPharmacology); ADRB3 (agonist; GuideToPharmacology)
ESMOLOL: ADRB1 (inhibitor; GuideToPharmacology, TEND, TTD, TdgClinicalTrial)
ICI-118551: ADRB2 (DTC)
GNF-PF-5294: ADRB2 (DTC)
GNF-PF-793: ADRB2 (DTC)
TCMDC-124355: ADRB2 (DTC)
BUNITROLOL: ADRB2 (DTC); ADRB1 (DTC)
PROCATEROL HYDROCHLORIDE: ADRB2 (DTC); HIF1A (DTC)
RACEPINEPHRINE HYDROCHLORIDE: ADRB2 (DTC); KDM4E (DTC)
CARTEOLOL: ADRB2 (DTC, TEND, TdgClinicalTrial); ADRB1 (DTC, TEND, TTD, TdgClinicalTrial)
BRONCHODILATOR: ADRB2 (NCI); CRHR2 (NCI)
Beta blocking agents, non-selective: ADRB2 (PharmGKB)
METHACHOLINE: ADRB2 (PharmGKB); CHRM5 (agonist; GuideToPharmacology)
RITODRINE: ADRB2 (PharmGKB, TEND, TTD, TdgClinicalTrial); KCNMB2 (PharmGKB); PDE4B (PharmGKB)
PENBUTOLOL: ADRB2 (TEND, TdgClinicalTrial); ADRB1 (TEND, TTD, TdgClinicalTrial)
PT005: ADRB2 (TTD)
GSK642444: ADRB2 (TTD)
AZD-3199: ADRB2 (TTD)
ICI 118,551: ADRB2 (TTD)
QVA-149: ADRB2 (TTD)
THRX-198321: ADRB2 (TTD)
AZD-2115: ADRB2 (TTD)
APD-209: ADRB2 (TTD)
R-salbutamol sulphate: ADRB2 (TTD)
PIRBUTEROL: ADRB2 (TTD)
